# Meibomian gland cyst

Organism: Mus musculus
Source: Mouse Genome Informatics, Mammalian Phenotype annotations of single-gene genotypes

presence of one or more non-malignant fluid-filled cysts in the eyelid area due to non-infectious obstruction or malfunctioning of a Meibomian gland causing extravasation of lipid material in the eyelid soft tissues with focal secondary granulomatous inflammation

Genes whose perturbation gives this phenotype (1):
- Hr (Hr, lysine demethylase and nuclear receptor corepressor): Hr<rh>/Hr<rh> PMID:2458328

Identifier: MP:0013390
Synonyms: chalazia; chalazion; cystic Meibomian gland; cystic tarsal gland; eyelid lump; Meibomian cyst
Parent terms: is a abnormal Meibomian gland morphology; is a abnormal cyst
